PTPA (Homo sapiens): relations recorded in curated interaction databases

PTPA interacts with AARS2 (IntAct) [PMID 32296183]; ACOT13 (BioGRID) [PMID 26344197]; AGR2 (BioGRID) [PMID 30575818]; AKT1 (BioGRID) [PMID 14645548, 17505062]; AMOT (IntAct/BioGRID) [PMID 25416956, 31515488, 32296183]; ANXA3 (BioGRID) [PMID 26344197]; APP (BioGRID) [PMID 21832049]; ARRB2 (BioGRID) [PMID 21502318]; ATF2 (BIND) [PMID 15546613]; ATM (BioGRID) [PMID 16452482]; AURKB (BioGRID) [PMID 20593489]; BRCA2 (BioGRID) [PMID 32286328]; BRD4 (BioGRID) [PMID 32416067]; BRINP1 (IntAct/BioGRID) [PMID 26496610]; CAV1 (BioGRID) [PMID 14645548]; CCDC125 (IntAct/BioGRID) [PMID 32296183]; CCNE1 (BioGRID) [PMID 28137908]; CCNG1 (BioGRID/HPRD) [PMID 8887688]; CCNG2 (HPRD) [PMID 11956189]; CCT2 (IntAct/BioGRID) [PMID 19156129]; CCT3 (IntAct/BioGRID) [PMID 19156129]; CCT4 (IntAct/BioGRID) [PMID 19156129]; CCT5 (IntAct/BioGRID) [PMID 19156129]; CCT6A (IntAct/BioGRID) [PMID 19156129]; CCT7 (IntAct/BioGRID) [PMID 19156129].
PTPA interacts with CCT8 (IntAct/BioGRID) [PMID 19156129]; CLK2 (BioGRID) [PMID 33294266]; CSNK2A1 (HPRD) [PMID 9139659]; CT45A5 (BioGRID) [PMID 33961781]; CTNNB1 (BioGRID) [PMID 29674637]; CYLD (BioGRID) [PMID 20593489]; CYP17A1 (BioGRID) [PMID 12444089]; DDAH2 (BioGRID) [PMID 35831314]; DTD1 (BioGRID) [PMID 25258324]; E2F1 (BIND) [PMID 11799067]; E2F4 (BIND) [PMID 11799067, 15525513, 15782160]; EIF4EBP1 (BioGRID) [PMID 18337751]; ESR1 (BioGRID) [PMID 23403292]; EZH2 (BioGRID) [PMID 33357908]; F3 (BioGRID) [PMID 27599717]; FAM110C (BioGRID) [PMID 19698782]; FOXO3 (BioGRID) [PMID 26280018, 30513302]; GPRASP3 (BioGRID) [PMID 15034937]; GRIN3A (BioGRID) [PMID 15194871]; GSK3B (BioGRID) [PMID 26484916]; H2AX (BioGRID) [PMID 16310392]; HDAC4 (BioGRID) [PMID 18045992]; HDAC6 (BioGRID) [PMID 26775640]; HNRNPH1 (BioGRID) [PMID 26760575]; IER3 (BioGRID) [PMID 16456541].
PTPA interacts with IGBP1 (BioGRID) [PMID 29555726]; INTS6 (BioGRID) [PMID 34004147]; JUN (BIND) [PMID 15546613]; KISS1R (BioGRID) [PMID 18977201]; LAP3 (BioGRID) [PMID 35831314]; MAP2K3 (BioGRID) [PMID 17438131]; MAPK14 (BioGRID) [PMID 27142525]; MAPT (BioGRID) [PMID 12435421, 14612456, 22235112]; MARK2 (BioGRID) [PMID 15324659]; MAX (BIND) [PMID 12808131]; MDM2 (BioGRID) [PMID 22525275]; MECP2 (BIND) [PMID 14633992]; MID1 (BioGRID) [PMID 15057556, 17438131, 25207814]; MOV10 (BioGRID) [PMID 22658674]; MYC (BIND) [PMID 12808131]; MYH9 (BioGRID) [PMID 19156129]; MYL11 (BioGRID) [PMID 19156129]; MYOCD (BioGRID) [PMID 19156129]; NBR1 (BioGRID) [PMID 33545068]; NCOR1 (BIND) [PMID 15729358]; NCOR2 (BIND) [PMID 15729358]; NIF3L1 (IntAct/BioGRID) [PMID 32296183]; NOS3 (BioGRID) [PMID 28760745]; NPM1 (BioGRID) [PMID 27142525]; NXF1 (BioGRID) [PMID 22658674].
PTPA interacts with OLA1 (BioGRID) [PMID 35831314]; PHPT1 (BioGRID) [PMID 26344197]; PIAS2 (BIND) [PMID 15580267]; PIK3R1 (BioGRID) [PMID 26839216]; POLR2A (BIND) [PMID 15899964]; PPP1CA (BioGRID) [PMID 17274640]; PPP2CA (IntAct/BioGRID) [PMID 19156129, 19818709, 22379092, 35831314]; PPP2CB (IntAct/BioGRID) [PMID 27880917]; PPP2R1A (IntAct/BioGRID) [PMID 19818709, 32296183, 35831314]; PPP2R2A (BioGRID) [PMID 35831314]; PPP2R3A (BioGRID) [PMID 18397887]; PPP2R5A (HPRD) [PMID 8703017]; PPP2R5B (HPRD) [PMID 8703017]; PPP2R5C (BioGRID/HPRD) [PMID 8703017, 35831314]; PPP2R5D (HPRD) [PMID 8703017]; PPP2R5E (HPRD) [PMID 8703017]; PPP4C (BioGRID) [PMID 19156129, 33961781]; PPP4R2 (IntAct/BioGRID) [PMID 26186194, 28514442, 33961781]; PPP4R3A (IntAct/BioGRID) [PMID 28514442, 33961781]; PRKCB (BioGRID) [PMID 8749392]; PRKN (BioGRID) [PMID 35256949]; PTEN (BioGRID) [PMID 15717329]; RACGAP1 (BioGRID) [PMID 18201571]; RAE1 (BioGRID) [PMID 29293652]; RARA (BioGRID) [PMID 27142525].
PTPA interacts with RBL2 (BIND) [PMID 15525513]; RIGI (BioGRID) [PMID 32513696]; SET (BioGRID) [PMID 21419339]; SGO1 (BioGRID) [PMID 23242214]; SLC25A3 (BioGRID) [PMID 19156129]; SMC1A (BioGRID) [PMID 23242214]; SP1 (BioGRID) [PMID 22266860]; SP3 (BioGRID) [PMID 23401853]; SPG21 (IntAct/BioGRID) [PMID 32296183]; SRC (HPRD) [PMID 11576548]; STAT1 (BioGRID) [PMID 19553685]; STAT3 (BioGRID) [PMID 26775640]; STK26 (BioGRID) [PMID 18782753]; SULT4A1 (BioGRID) [PMID 20920535]; TAF1 (BIND) [PMID 12808131, 15899964]; TCP1 (IntAct/BioGRID) [PMID 19156129]; TEP1 (BioGRID) [PMID 9837921]; TERT (BioGRID) [PMID 9837921]; TRIM25 (BioGRID) [PMID 29117863]; TRIM67 (BioGRID) [PMID 36215168]; TUBA1A (BioGRID) [PMID 19698782]; UBAC1 (IntAct) [PMID 31413325]; UBE4B (BioGRID) [PMID 35220170]; USP11 (BioGRID) [PMID 29293652]; USP8 (BioGRID) [PMID 29880877].